Pathway: Teniposide Action Pathway
Species: Mus musculus
Database: SMPDB, Enrichment Map gene sets
Identifier: SMP0000443
Note: members projected from human orthologs

Genes (3):
Mpo Cyp3a16 Top2a
